# Defective EXT2 causes exostoses 2

Organism: Homo sapiens
Source: miEAA, miRPathDB Reactome mature

microRNAs (2):
hsa-miR-190a-5p, hsa-miR-654-3p
